Disease: immunodeficiency 52
Species: Mus musculus
Database: Alliance of Genome Resources disease annotations
Description: A T cell deficiency characterized by onset of severe recurrent infections in infancy and a defect in T-cell receptor signaling resulting in variable immunological disorders that has material basis in homozygous or compound heterozygous mutation in LAT on chromosome 16p11.2.
Identifier: DOID:0111983
Synonyms: IMD52; severe combined immunodeficiency due to LAT deficiency
Parent terms: is a autosomal recessive disease; is a T cell deficiency
Evidence codes: IEA electronic annotation

Associated genes (1):
- Lat (linker for activation of T cells): implicated via orthology, IEA based on LAT (Hsa)
